AGGGGGA
Homo sapiens, miEAA, miRBase Seed family mature

microRNAs (2):
hsa-miR-4716-3p, hsa-miR-6794-5p
